Organism: Homo sapiens
Source: Orphanet rare diseases and associated genes

Associated genes (1):
- MAN2B1 (mannosidase alpha class 2B member 1): disease-causing germline mutation(s), PMID:19958498

Disease: Alpha-mannosidosis, infantile form
Identifier: ORPHA:309282
Parent terms: is a Alpha-mannosidosis
